Cell type: Neutrophil, Liver, Hepatocellular Cancer
Species: Homo sapiens
Database: CellMarker 2.0
Cell Ontology: CL:0000775
Papers: ncRNAs-mediated high expression of SEMA3F correlates with poor prognosis and tumor immune infiltration of hepatocellular carcinoma. Molecular therapy. Nucleic acids 2021 (PMID 34026328) | Topological analysis of hepatocellular carcinoma tumour microenvironment based on imaging mass cytometry reveals cellular neighbourhood regulated reversely by macrophages with different ontogeny. Gut 2021 (PMID 34253573)
Tissue: Liver
Condition: Hepatocellular Cancer

Marker genes (4):
- CCR7 (C-C motif chemokine receptor 7): experiment (PMID 34026328)
- CD33 (CD33 molecule): experiment (PMID 34253573)
- FUT4 (fucosyltransferase 4): reported as CD15; experiment (PMID 34253573)
- ITGAM (integrin subunit alpha M): experiment (PMID 34253573)
